Organism: Drosophila melanogaster
Source: Alliance of Genome Resources curated wild-type expression

Genes expressed here (2):
- dsx (doublesex): (adult stage, in situ reporter) PMID:24991959; (adult stage, in situ reporter) PMID:27855059
- elav (embryonic lethal abnormal vision): (adult stage, in situ reporter) PMID:27855059

Further genes annotated to more specific terms (19):
- 18w (18 wheeler)
- Act79B (Actin 79B)
- ChAT (Choline acetyltransferase)
- Cyp49a1 (Cytochrome P450 49a1)
- Dll (Distal-less)
- Fhos (Formin homology 2 domain containing)
- fru (fruitless)
- Gmap (Golgi microtubule-associated protein)
- Gr68a (Gustatory receptor 68a)
- hry (hairy)
- ine (inebriated)
- js (jiangshi)
- mthl1 (methuselah-like 1)
- NaCP60E (Na channel protein 60E)
- Parp1 (Poly-(ADP-ribose) polymerase 1)
- pit (pitchoune)
- Poxn (Pox neuro)
- unc-4 (unc-4)
- y (yellow)

Structure: male terminalia
The entire set of external structures in the distal half of the male abdomen, i.e. abdominal segments 8-10, that makes up the male genitalia and male analia (Rice et al., 2019). It develops from the male genital disc (Rice et al., 2019).
Identifier: FBbt:00004835
Parent terms: is a terminalia; is a male-specific anatomical entity
Child terms with annotated genes: male terminalia sensillum (4); male analia (15); male genitalia (8); periphallic sclerite (15)
